# REMIMAZOLAM BESYLATE

Organism: Homo sapiens
Source: Harmonizome dataset DGIdb Drug Targets 2026
Set type: drug
Association: protein-drug associations by data aggregation and curation
Measurement: association by data aggregation

Genes (16):
GABRQ, GABRG1, GABRE, GABRD, GABRB3, GABRB1, GABRG2, GABRP, GABRB2, GABRG3, GABRA4, GABRA6, GABRA3, GABRA5, GABRA2, GABRA1

Link: https://dgidb.org/results?searchType=drug&searchTerms=REMIMAZOLAM BESYLATE
